Organism: Homo sapiens
Source: miEAA, miRTarBase mature

microRNAs (12):
hsa-miR-125b-5p hsa-miR-155-5p hsa-miR-19a-3p hsa-miR-19b-3p hsa-miR-335-5p hsa-miR-4668-5p hsa-miR-548ac hsa-miR-548as-3p hsa-miR-548bb-3p hsa-miR-548d-3p hsa-miR-548h-3p hsa-miR-548z

microRNA set: SEL1L
